Organism: Homo sapiens
Source: Enrichr library Rummagene transcription factors
Set type: gene sets mined from supplementary tables of open-access papers
Resource: https://rummagene.com/

Genes (12):
NDUFA9, NDUFV2, NDUFA1, NDUFV1, NDUFB11, FOXRED1, NDUFB5, NDUFAF2, NDUFS4, NDUFB7, NDUFA12, NDUFB3

Gene set: PMC6379092-elife-39598-supp2.xlsx-KLF2 Target genes-Complex I KLF2
Study: PMC6379092
